8-OH-Dpat
Homo sapiens, DSigDB

Evidence: PubChem bioassay activity

Targets (11):
- EHMT2 (euchromatic histone lysine methyltransferase 2): Potency 23.7781 uM
- HTR1A (5-hydroxytryptamine receptor 1A)
- HTR1B (5-hydroxytryptamine receptor 1B)
- HTR1D (5-hydroxytryptamine receptor 1D)
- HTR1E (5-hydroxytryptamine receptor 1E)
- HTR1F (5-hydroxytryptamine receptor 1F)
- HTR2A (5-hydroxytryptamine receptor 2A)
- HTR2B (5-hydroxytryptamine receptor 2B)
- HTR2C (5-hydroxytryptamine receptor 2C)
- HTR5A (5-hydroxytryptamine receptor 5A)
- HTR7 (5-hydroxytryptamine receptor 7)
